U5 snRNP
Gallus gallus, Gene Ontology annotations

A ribonucleoprotein complex that contains small nuclear RNA U5, a heptameric ring of Sm proteins, as well as several proteins that are unique to the U5 snRNP, most of which remain associated with the U5 snRNA both while the U5 snRNP is free or assembled into a series of spliceosomal complexes.

Identifier: GO:0005682
Synonyms: snRNP U5
Parent terms: is a spliceosomal snRNP complex
Aspect: cellular component
Evidence codes: IBA biological aspect of ancestor; IEA electronic annotation

Genes annotated directly (2):
- TSSC4 (tumor suppressing subtransferable candidate 4): is active in, IEA | part of, IBA
- A0A8V0XAG1: part of, IEA; IBA

Genes annotated directly: part of, IBA (7):
- SNRPN (small nuclear ribonucleoprotein polypeptide N)
- SNRPE (small nuclear ribonucleoprotein polypeptide E)
- A0A8V0YUS2
- SNRPD2 (small nuclear ribonucleoprotein D2 polypeptide)
- AAR2 (AAR2 splicing factor homolog)
- SNRPD3 (small nuclear ribonucleoprotein D3 polypeptide)
- SNRPGP15 (small nuclear ribonucleoprotein polypeptide G pseudogene 15)

Genes annotated directly: part of, IEA (4):
LOC121108097, PRPF6, SNRNP200, SNRNP40

Complexes and other annotated entities (1):
- non-coding RNA: part of, IEA
